GOBP_POSITIVE_REGULATION_OF_BEHAVIOR
Mus musculus, MSigDB 2026.2.Mm, GO biological process

positive regulation of behavior

Exact source: GO:0048520

Members (48):
- Adora2a (adenosine A2a receptor)
- Agrp (agouti related neuropeptide)
- Alb (albumin)
- Casp1 (caspase 1)
- Cck (cholecystokinin)
- Cckbr (cholecystokinin B receptor)
- Cfap20 (cilia and flagella associated protein 20)
- Crh (corticotropin releasing hormone)
- Drd1 (dopamine receptor D1)
- Drd2 (dopamine receptor D2)
- Gad1 (glutamate decarboxylase 1)
- Ghrh (growth hormone releasing hormone)
- Ghrhr (growth hormone releasing hormone receptor)
- Ghrl (ghrelin)
- Ghsr (growth hormone secretagogue receptor)
- Gja1 (gap junction protein, alpha 1)
- Gria1 (glutamate receptor, ionotropic, AMPA1 (alpha 1))
- Grp (gastrin releasing peptide)
- Grpr (gastrin releasing peptide receptor)
- Hdac2 (histone deacetylase 2)
- Hdac4 (histone deacetylase 4)
- Insl5 (insulin-like 5)
- Mc1r (melanocortin 1 receptor)
- Mef2c (myocyte enhancer factor 2C)
- Mtnr1b (melatonin receptor 1B)
- Mtor (mechanistic target of rapamycin kinase)
- Nlgn1 (neuroligin 1)
- Npas2 (neuronal PAS domain protein 2)
- Nps (neuropeptide S)
- Npy (neuropeptide Y)
- Nr2c2 (nuclear receptor subfamily 2, group C, member 2)
- Nr4a3 (nuclear receptor subfamily 4, group A, member 3)
- Opn3 (opsin 3)
- Opn4 (opsin 4 (melanopsin))
- Oprk1 (opioid receptor, kappa 1)
- Penk (preproenkephalin)
- Pmch (pro-melanin-concentrating hormone)
- Ptger1 (prostaglandin E receptor 1 (subtype EP1))
- Ptger2 (prostaglandin E receptor 2 (subtype EP2))
- Ptger3 (prostaglandin E receptor 3 (subtype EP3))
- Ptger4 (prostaglandin E receptor 4 (subtype EP4))
- Rxfp4 (relaxin family peptide receptor 4)
- Sgip1 (SH3-domain GRB2-like (endophilin) interacting protein 1)
- Stra6 (stimulated by retinoic acid gene 6)
- Ucn (urocortin)
- Uts2 (urotensin 2)
- Uts2r (urotensin 2 receptor)
- Vps35 (VPS35 retromer complex component)
